Organism: Homo sapiens
Source: ChEA3 tissue library, fibroblast
Content: genes co-expressed with the factor in samples of this tissue

Co-expressed genes (300):
MTCO1P27, HMGB1P19, AC004920.2, PATE3, TAS2R13, OTULIN, RP11-640N20.1, CYP4A22, CTAGE8, RP11-158L12.2, RPL12P20, UTP20, HHIPL2, NOC3L, RP3-520B18.1, RP11-193H5.7, AC011290.5, AC011295.1, AF013593.1, NDUFA5P11, HYAL3, RP11-332O19.2, RP11-815I9.5, SNRPGP9, SALL1,
SRIP2, USP15, IL1RAP, HIGD1AP1, KANSL2, ZNF286B, LRRC74BNL, KB-1205A7.1, DNAI7, RP11-834C11.7, RP11-1023L17.1, ZNF33A, RP11-1415C14.3, KRT18P31, CH17-39B16.1, NAB1, GLRXP1, NEURL1, RP11-365D23.4, LY6G5B, MTCO2P27, SACM1L, CRYBG1, PIKFYVE, DEPDC7,
USP24, SMNDC1, BLK, RP11-232D9.1, RESF1, RP11-1060J15.5, RP11-1085N6.1, CYP27C1, RP11-458F8.1, NPL, ZNF135, RASSF4, CAMSAP1, UBXN7, AC005776.1, SPPL3, ZNF561, UTP14A, AC006116.20, ZNF507, AP000347.4, RP1-290F12.3, KIAA1143, ISL1, EIF4A1P1,
ATF7, SPART, TCERG1, PHF20L1, CCNT2, LMNTD1, COX4I1P1, ZFRP1, RAB3GAP2, GPR135, MT1HL1, SLC20A1, ALMS1, RP11-1060J15.3, STX3, ZDHHC20P1, CTC-325H20.7, NPRL2, COA1, TENT4B, UBFD1, RPS7P3, WWC2, MOB1B, BSNDP2,
CCNYL2, SALL2, AC021876.4, ASH1L, DIP2B, ANKRD18EP, L3MBTL1, ZNF317, INO80, PAXBP1, MBTD1, AC140076.1, RP11-526D8.7, KIAA0232, AGAP4, RP11-747H12.7, RP1-69E11.3, RP11-727A23.8, RP11-347C18.4, WDFY3, TJP1, RBM17P4, GCNT2, TRBC1, CASD1,
RAP1BP2, CTD-2194F4.2, NUFIP2, CAMSAP2, PIRT, HEATR1, FAM156A, TBC1D12, PIK3C2A, PCM1, RP11-147I3.1, SLC4A7, SLC25A35, NCEH1, QSOX2, CYP2F1, GLS2, PARS2, MTMR9, SP3, ACACA, MSL2, MED23, AC017078.1, TRBJ2-3,
RP11-375A20.1, LEMD3, MED14, RIF1, RP1-21O18.3, KCNAB1, LSG1, KLHL23, RAB11FIP1P1, OTUD4, MDN1, NEFH, ZNF197, SLC39A14, AC243945.1, P2RY1, UBE2Q2P10, RAB40A, R3HDM1, PISD, IGLL1, ICE1, RPL23AP34, IGSF6, NEK4,
USF3, RPL23AP70, HECTD1, NUP205, ENAH, HNRNPCP3, MIB1, ZNF800, PTPRG, CH17-262O2.2, AGAP9, GPBP1L1, CTDSPL2, RIOX1, ASCC3, DYDC2, SMG1P6, FARSA, PMM2, MAPK8, REST, AFDN, LCK, NLK, GCNT4,
IPO8, HSP90AB1, IL18, GLG1, KRI1, CBL, GCC2, SDHDP2, AP000797.1, HMGA2, NLRP3P1, FCHSD1, NLN, CEP192, AHCTF1, PRKCQ, ATL2, G3BP2, AFG3L2, SLC4A8, ASB13, FHIP1A, GREB1L, IGF2BP3, PRR14L,
TASOR2, PLEKHG6, FAM169A, XPO1, DLGAP1, GATAD1, KCTD9P5, RTTN, SINHCAF, IPO7, GTF3C2, CHKB, PRKDC, TAF4B, GPHA2, GATAD2A, CYYR1, ANAPC1, ZNF217, HTR7, CNOT1, NUP214, CYCSP4, CILK1, RBM26,
PIK3CB, CSPG4P3Y, TC2N, CSPG4P4Y, PANK3, R3HCC1L, LIX1L, MAPK14, G3BP1, SPCS2P3, SLC25A32, JARID2, USP9X, C2CD3, MRPL2P1, PPP1CC, RAB11FIP4, ACAD10, LIN28A, GNB3, ADGRF4, ZNF175, FER, GRID2, NUP188,
GYPE, ADGRV1, CXADR, FAM217B, JMJD1C, DUSP16, EXD2, BMP7, SELENOI, ZNF808, RBM12, KDM1A, IGF2BP1, BNIP3P9, ATF7IP, RANBP2, ZFP42, RP11-290L1.4, TTC21A, PARL, BEND4, NEFHP1, HMGCR, NEK3, RP11-1277A3.2

Transcription factor: PRDM10 (PR/SET domain 10)
